GO term: terminal cisterna lumen
Species: Homo sapiens
Database: Gene Ontology annotations
Description: The region between the inner and outer lipid bilayers of the terminal cisterna envelope. This space is enriched in calsequestrin.
Identifier: GO:0014804
Parent terms: is a sarcoplasmic reticulum lumen; part of terminal cisterna
Aspect: cellular component
Evidence codes: IEA electronic annotation

Genes annotated directly (1):
- CASQ1 (calsequestrin 1): located in, IEA
